Organism: Homo sapiens
Source: Harmonizome dataset DepMap CRISPR Gene Dependency
Set type: cell line
Association: gene-cell line associations by sensitivity of cell line to gene knockdown
Measurement: relative cell proliferation

Genes (1675):
FAM209A, PCTP, PMP22, OC90, DKK2, RBM46, CRELD2, PCBP4, LY6G5C, DCBLD2, IKBKE, C3orf80, PTPN18, FCRL5, SYNE3, PLBD1, KCTD3, TYW5, AMBP, NAP1L5, TARS3, ACBD3, PINK1, WNT2B, SASH1,
NFATC2, ZNF780A, SHISA2, TSN, FKRP, RGL3, CREG2, ARLN, BAG1, TMEM229A, TMEM179, TIFAB, TMEM233, GCC1, H1-1, GATA5, SCGN, ETFDH, APOO, CACNB4, OR1L3, TRIM13, BMERB1, PRCD, TRPM8,
ARK2N, PKP3, RAB26, MYH15, FBXL17, MIOX, QDPR, SERPINB8, USP26, OPALIN, VIM, CFAP119, ABRA, TYW3, SLC2A6, PRKAB1, CANX, SLURP2, PGAM5, MPPED1, MYO19, NMRAL1, TXK, SLC22A23, SCMH1,
BFAR, GNAS, OSBPL8, GCNT2, CNTF, TRMT1L, RORB, SLX4IP, ADIRF, MMAA, PIGX, METTL21A, CIRBP, HYKK, XKR4, AVL9, PHF1, STRN, PRRC1, CHAC1, CD68, ARRDC4, AGTRAP, FSBP, OR5D14,
PDP2, THEM6, MARCKS, SMIM22, NUDT5, SHCBP1, SV2B, BLOC1S5, CPE, NPL, DPYSL2, HEMK1, UBASH3A, MACROD1, PAIP2B, RAI1, GPR151, DCAF12L2, FAM110C, SSR1, SLC29A4, L3HYPDH, IL23A, GUCY2F, SLCO4A1,
TMF1, LOXL4, STARD3NL, ZNF749, C8orf76, TOM1L1, SERPINE2, PARD6G, RXYLT1, BST1, RNF212, SGK1, TCHH, BIRC7, CDH16, SORCS1, SLC2A4RG, GMPR2, NKIRAS1, CLIP2, PGRMC1, EVA1B, CD83, MUTYH, TMEM179B,
HSD17B1, ZNF500, SPMIP4, ZNF22, TNK2, NENF, VASH2, ST3GAL6, IGF2R, CCN6, HCAR3, C1orf53, FAM20C, EXO5, CCN5, PAQR4, NET1, PBXIP1, MARCHF7, KCNE5, ABI2, TPM3, SKAP1, UQCC4, JAM3,
ADAMTS1, OPN5, C1QTNF12, IFT38, DENND5A, BPHL, MAMDC2, ADIG, ZIC3, RNF138, TBX6, ZBTB6, FOXP1, ISOC1, METTL25, YWHAB, ZSWIM2, NXPE3, TUT7, PMM1, DRC10, EMP1, GLT8D1, SNPH, SLC39A4,
FGGY, C22orf39, AKAP1, TMEM177, COL8A1, CASKIN1, MROH6, SFT2D3, GDE1, ARPC1B, TTLL1, ACOT13, PRKAB2, EIF2A, DUSP7, TCEAL8, TXNDC5, CCT8L2, HADH, ITIH6, FNIP2, JOSD1, F2RL3, WNT4, BLTP3B,
SAT2, IL17F, TAF4B, CCDC27, GHRL, P2RY14, MNS1, WNT3A, OSBPL10, HPX, FCRL2, BTG2, WRNIP1, ELL3, TOMM34, MGAT5, ZNF202, MPZL1, IQCC, SLC25A16, SS18L1, SPINK8, HYAL1, VTN, TRIM52,
XPO6, CDO1, NME1, FCER1G, LMF2, GCH1, CBY2, CIB1, ART1, CSRP2, ZMYM2, C5orf22, RAB24, CGB7, PHLDA2, TTC21B, CA13, RAB11B, DNAH10, KREMEN2, MORN1, PTRH2, TIGD6, EOGT, PDHX,
STMN3, MTMR11, OTUD4, ZNF639, HIF3A, INKA1, MYO6, MATCAP1, N4BP2L1, CLK1, SLC66A1, PRNP, PODXL, RPS6KA5, ZFP1, ANKRD54, CAMSAP2, TMEM161B, FAM186B, COMMD9, AMDHD2, ARHGAP26, RNF167, DDX43, KIAA0586,
IFRD1, ZNF280C, AMBN, PMS2, ZFYVE26, SH3BP5, WHR1, LYPD2, TRIM65, CNGB3, CEP57, TAP2, AVIL, TK2, HELLS, ZFP69B, A3GALT2, TAF1L, TMEM25, LYZ, CCDC184, NF2, PYGL, MYL6B, TMEM247,
STRA8, RBM15B, RELL1, AHSA1, GABRR2, GNB5, SLC15A4, TMEM52, PODNL1, SPATA19, ARL6IP5, ZNF672, MXD3, RABGAP1L, SURF1, FNDC10, MAPK3, CEP95, GABBR1, CEP78, CAST, TBC1D4, TXN2, E2F7, MRFAP1L1,
PLA2G3, MFSD1, H4C16, SHARPIN, CYB5D1, SELENOS, COL10A1, TNFRSF12A, RAX, TBC1D5, CNBP, BICDL2, BOLL, SAMD15, ARFGEF2, CELF6, DALRD3, SLC44A2, NRM, EXO1, FAM219A, SPRY2, SLC47A2, TMED8, TIGD5,
PILRA, NMRK2, C4orf46, CRTC3, SERINC3, NFX1, ALDH4A1, ARG1, CDH4, NHEJ1, CD200, INPP5E, SVIP, FBXL22, SLC39A13, ADA2, MICU2, COMMD6, PANK3, TMEM33, DPH7, CDK5RAP2, NINJ1, SIGMAR1, CALML6,
SHTN1, NEK10, ANKRD13C, TSPAN7, KIAA1614, TMEM69, MAIP1, ANKEF1, COPRS, ELOVL4, ZNF470, GK5, NAPRT, EHD1, CERK, DAGLB, PHPT1, GLI4, XXYLT1, TM9SF1, SLC36A3, PCDHB16, IGFBP7, DHRS1, POU6F1,
TSPYL1, USP33, FRG2B, SYDE2, DNASE1, PRRG4, CCT6B, SLC38A7, KHNYN, ADGRG6, FSIP2, MCCC2, TNMD, ZNF474, QSOX2, IGFBPL1, GPD1L, NAAA, RAD54L, ABCB6, PTPRZ1, GRIA4, METTL4, SLC44A3, FATE1,
SLITRK2, RRAD, C6orf141, PRKAG1, ESCO1, IRF9, CHAC2, CEP15, GABRE, PDF, HMCES, DOK2, PLPP5, ENDOV, SLC67A2, ZNF747, GID4, ATG16L2, C18orf54, SPSB2, SPHK1, BBS1, MXD1, APOBEC2, TSLIG3A,
RUFY2, GSN, KHK, PHF13, H1-3, HMG20B, C1orf35, NRG2, PTX3, PNMA1, GDF6, TENT5B, RCCD1, TBCCD1, CRACR2A, MLLT10, GALNT2, PCOLCE, RNF149, LRCH3, CRIM1, STAC, ARL6IP6, SIX5, HIP1R,
LRRC74A, DNAAF2, GOLGA1, SLC30A7, PIGW, SAPCD2, CELA3B, PROC, LYPD6B, C5orf15, FAM8A1, RETN, FKBP4, TYROBP, DTD2, TRMU, CTSL, SRI, TTC32, MAP3K19, POLH, JPT2, CCNY, TMEM62, PPP6R2,
SPATA25, ERCC8, HRH1, ANKMY2, WDR31, SLC17A9, PPP4R4, HSD11B2, CLIC3, BAG6, ELMOD3, SPINK4, LCN6, CABLES2, PRSS37, FAM149B1, ZNF692, CSTL1, TMED1, KCNK18, RHBDD3, PPP1R37, SYCP2L, STK32A, TSPAN13,
ATG14, OXTR, HOXA10, GFPT2, TTC29, RFX8, SNX21, IL15RA, SLC39A2, PDIA6, FGL2, CHDH, MRFAP1, SLC23A3, CEP85L, RHEBL1, FABP3, COQ10A, KANK2, RIC3, ZSCAN21, PIDD1, SETMAR, CCDC85B, ZNF621,
FCRL3, PIEZO1, YAF2, ID3, SKIDA1, TUBB2B, FKBP2, SLC4A1AP, CEMP1, NINL, MYD88, ASF1A, DUSP3, CAPNS2, KLF7, PPM1L, TRIM45, TM7SF2, MED12L, SLC39A1, TRPC3, DIPK1B, MSH2, KLK8, HS1BP3,
NEURL1, OFD1, ANKRD40, CNN1, MTDH, COA1, ESPNL, ATP1A2, TRPT1, CLEC3B, EFNB3, PLPPR3, PRSS36, CIMAP1D, VCPKMT, NUDT15, DNAJC4, CHMP4A, TFAP2C, CCN1, REEP2, ZZEF1, STRC, ACAD8, CAMKV,
GNG10, PRKAR1B, CDHR5, PVRIG, NECTIN3, CAVIN3, SPOCK3, CHURC1, NECAB2, GFI1B, WDR54, GPC1, AFF4, IL20RA, HOXB6, FOXJ2, DYNLT2B, PDIA4, SKI, MAP3K12, CELF5, USP13, MITF, FZD1, FBXO38,
NUDT6, NPFF, EDEM1, UFSP1, SIDT2, ANKAR, SERPINC1, CEP295, TEKTIP1, MYRIP, SLC37A2, DCP1B, LRRC75B, KCNK3, GTPBP2, HGH1, SNX10, FAM168B, AUH, MOV10L1, TEPSIN, STMN4, BRD1, ENOPH1, SPEG,
SHB, MAN2B2, OR5T3, PUS7, RGMB, BCDIN3D, RPS6KA4, PPT1, BRAF, PDXP, SPATA18, ZNF24, PHYHIP, CREG1, SEMA4D, MICALL2, TPGS2, PNCK, LRRC41, CFAP91, P2RY11, LRRC73, TLDC2, EPM2AIP1, NRP1,
SMIM24, TRAF7, ATP5IF1, ZFP91, RAB2B, GLMP, NTSR2, CCNT1, CBLN4, ERLEC1, TMEM196, ADAP1, KLF6, MTURN, C9, C11orf87, GJC3, CACNG7, GZMA, FMC1, CYP27B1, C10orf90, RBPMS2, RUSC1, MTX1,
EPOR, TMEM9B, RAB11FIP3, NUAK1, PBK, ZNF304, PAQR7, BAZ2A, SLC6A19, CLTB, PCDHA4, EMCN, RIN1, NLRP5, C2orf80, PPP1R17, PCDHA2, APOM, EEF1E1, AKAP12, NKX3-2, CNPY4, ACTN2, P2RX2, RAD51AP1,
FAM133A, VSX1, CEL, CCDC71, TALDO1, ZDHHC17, FANK1, MAP2K2, GCFC2, CCPG1, SNURF, TMIE, MGAT2, ARMS2, TIMM10B, GPR75, NCAM2, USP16, LRWD1, ABHD10, SYNGR4, ALK, SLFNL1, SERINC4, HEATR9,
NSD2, LPIN3, C12orf56, TBC1D10A, ZNF461, TRIM46, PCIF1, MUC15, SLC26A2, VEGFB, YY1AP1, PCDHA5, SFRP2, SAXO6, CRHR2, MSANTD3, R3HDM1, HRH4, ELN, CASS4, ARGFX, CDH18, ZNF185, LSMEM1, MRM1,
FAM209B, ACBD6, MZF1, LAMP2, GON7, DEDD2, LIN7C, SEC14L2, TACR3, ZC3H14, TMEM221, DAZAP2, CRISP3, MCF2L2, LCMT2, ENOSF1, BDH2, SIGLEC15, NCOA2, BARX2, SLC25A4, H2BC18, MMEL1, IER5, H3C1,
CEBPB, NDUFA7, KDM5A, BRI3BP, TMEM44, KCNK12, CPZ, TRAP1, ECI2, PLSCR1, TMEM43, PCDHGA8, RHBDF2, SOX10, GGCT, RBPJL, PROK2, POLL, LBP, MTHFD2L, SCUBE2, MTRFR, SIRT3, ZNF843, ERICH6B,
COQ10B, CNN3, NUDT12, YOD1, ALX1, FHL3, ERN2, MTMR4, OR11A1, OSCP1, MYL2, UBXN10, SRRM5, SDR16C5, GCSAM, FASTKD3, ZNF689, PYGB, ZNF324B, SPSB3, HPS6, SPATC1, SMAGP, LHFPL4, EBAG9,
FGF17, ASB12, C10orf62, TMEM214, CEP72, ANGEL2, EGR4, HNRNPUL2, PHF19, OR8D1, C2orf68, LY6H, CLIC6, HSPB9, MTERF3, P2RX3, SLA2, KCNG3, DCXR, KCTD5, MIGA1, PRR4, PRKCB, HCFC1R1, PPP3CC,
PFKFB4, ADAT1, TMED9, AACS, GKN1, SIGLEC10, STH, CLCN6, ST6GALNAC6, STMP1, ELOA, SP140L, RIC8B, ENPP1, B3GALT2, KRTAP15-1, MUC1, ANO8, DMWD, R3HDM2, IGFALS, CRYZ, SOWAHD, TMEM14C, PPIF,
SCARB1, OPN1SW, IER3, EMC6, OTULIN, SELPLG, MOB1A, LPO, TTC14, TYRP1, SPATA6, ZFP62, ASCL1, UBASH3B, ITPR3, SLC9B2, PHF11, TLCD1, PGPEP1L, TMEM121, GMEB1, ECHDC3, RAB43, GLP2R, HNRNPA0,
TPP1, CCR6, DEFB114, ULK3, TYW1, HP1BP3, MAPK1, HELB, ARL13B, CUTA, ANO9, BBX, ZNF219, NFATC4, CLBA1, DNAJC13, LHPP, CCDC69, FDX1, OVCA2, CLDN16, PLOD1, ITGA2B, PLEKHG4B, TMED7,
PLEKHA3, PIGS, KRT80, ZNF786, NWD2, USP3, BDH1, NEIL1, HOXD13, CA12, GLRX2, TMEM70, DMXL2, BID, RGS21, EPGN, SLC25A22, CRYGA, GSDMD, DRAM1, DEK, ADNP, RFXANK, HDDC2, KCNH2,
ANXA2, ASB16, PLEKHB2, MTF2, DTX4, CD160, CFAP126, RDH10, TMEM181, DCAF16, FBXO45, NAGK, MZT2B, ZXDA, MYG1, CPED1, MYLK4, PLSCR4, NDFIP1, H2AC21, MAP7D2, CISD1, RNF44, MYOZ2, IDS,
DKK1, SBK1, SH3BP1, ALKBH4, FN1, FERMT3, EEF1AKMT3, STKLD1, UCHL1, HDHD5, ROBO4, H2AZ2, LHFPL6, E2F4, MAP1LC3B, NNT, FBXL16, CCK, TSTD2, PUM2, ZNF611, DNHD1, COL13A1, SMIM11, LDOC1,
CNOT8, SLC22A1, MRPL1, H4C9, HACE1, CTSZ, NDUFV3, HNRNPDL, KRT14, PPM1G, PUS1, LIPT1, LRRC26, KCNN4, H3C4, YJEFN3, HEPACAM2, ZBED6, GAD1, GRSF1, HINT2, ICAM5, HTR6, ADAMTSL3, SEC16B,
MANBA, TTLL11, KRTAP19-7, ZDHHC16, PPP1R1A, TXLNA, LAMB1, ACKR5, C16orf86, RABL2B, ZNF3, MYSM1, RBM38, DNAAF9, MKS1, HOXC11, BRK1, FMO3, MTERF4, NOCT, GBA1, CXCL5, HDLBP, PTPRO, NDUFS3,
ZNF696, BLOC1S3, PPFIA1, B3GNT1, ZNF250, MARCHF9, EME1, CALHM4, C8orf58, ZNF837, SORCS3, IGFN1, HASPIN, STYXL2, PRR18, ABHD15, SLC13A1, MAFA, SNX32, CCL5, TSLIG2, PPIL6, C11orf68, GMFB, CHPT1,
STIP1, TMCO4, HRC, TTLL9, FBXO21, DPY19L2, MAP2K1, GPC3, PNPLA3, SEPTIN8, TRPC1, TSPAN31, NME3, FAAP20, FHL2, TSFM, LENG9, YWHAG, HRCT1, ST14, PHLDA1, LIPC, PGAP4, CCDC138, MAGEB4,
SLC38A10, NAP1L4, MMP9, CMTM4, PLA2G1B, HELZ2, HOXD8, WNT16, NABP2, DBP, CCDC9, ARF5, B2M, ZDHHC20, STARD13, NDEL1, TAS2R3, AMFR, ZNF367, SMCR8, KIFBP, ATP8B2, SPATS2, OR51Q1, LRRC14,
DERL2, RHBDF1, CTTN, SYCE2, ACADS, COL4A1, GPR37L1, LIMS2, IP6K1, COXFA4L3, PPP2R3A, NUDT1, KLHL34, HTATIP2, ZNF140, BMPER, GFRAL, CEP97, TMPRSS4, ZEB2, MAPK1IP1L, ZDHHC7, AIFM3, ARMC10, ACAP3,
SPATA2, ERLIN2, RAPSN, FSIP1, GPRIN3, PMS1, RIPPLY3, CLCA4, ACOXL, TNRC6C, UCK1, RNF214, FTL, PEX39, RNF215, TRIM61, HNRNPAB, TAL2, LINGO1, C1orf174, DCDC2B, OTUD3, TPD52L1, SLC35F2, DDN,
N4BP2L2, SCG5, NKX6-1, NBR1, DHRS11, TMEM132A, ATAD3B, CFAP251, DEFB118, HRH3, EMC9, CFAP52, NHLRC3, IRF2BPL, FAM161A, NCR2, CDKN2C, MUC20, MMP16, TSSK2, ZNF687, OR5AK2, AKAP10, SH3GL3, PABIR1,
LIN54, C1orf115, PPIP5K1, CLCC1, BRMS1, HES3, IKZF5, ARHGEF18, CLDN15, KDM3A, MMP23B, MORN4, LCTL, FOXRED2, BPGM, VANGL2, MERTK, IL18BP, MTHFR, DLGAP3, PODXL2, DCP2, NKAIN1, FHIT, BCHE,
TMOD3, WEE2, C11orf21, CYBRD1, TXNDC17, RELL2, SKIC3, PPM1D, SLC25A33, TSC22D1, TCN2, MAF1, SPINDOC, QTRT1, STK39, SPTA1, TIMMDC1, ZBTB26, PRUNE1, COG5, GNG7, RNF126, FAN1, CXCL13, ME3,
FGF18, IGSF3, SNED1, NPAS3, SPATA13, MFN1, CCN4, C20orf96, HSD17B7, DPCD, KHDC4, ROPN1B, HLA-DRA, PABPC1L, MITD1, CDH7, CCDC74B, LBHD1, DNAJB2, ISM1, PEF1, LASP1, UNG, MOGAT1, OR4D2,
SLC52A2, CCDC6, H2AP, ARMC1, FAM76B, LGSN, SSR2, ABCB5, HSD17B2, TOR1AIP1, TLNRD1, MAP3K11, ENPEP, ZNF669, BOD1, KLF9, SPIN4, NUDT22, SPART, SNTB2, FBXW7, FBXO41, NEDD9, LIMK2, SH2B1,
PIGH, ZNF114, BRICD5, SLC22A13, ENTR1, MINDY1, ADAM28, SEPTIN4, ZNF622, SPINT3, UQCC3, DYNC2LI1, FKBP3, WDR37, ZNF302, POLG2, SH3BGRL, TBX2, TMEM185B, SLC25A23, BTG3, WASHC2C, PTGES3, SDR39U1, ADPRHL1,
LRRC10B, OPRM1, NDUFB11, THAP5, APOB, RASGEF1A, MINAR1, TMEM218, NDUFA5, NAA30, LMTK1, POLK, PROCA1, ENPP7, RAB37, MYL5, TMEM107, STAC3, MLLT6, SLC25A32, SAMTOR, SGCA, CPNE8, CC2D1B, LYSMD1,
EXOC3L1, KCNE3, GPR45, FOXD2, PRG4, COA8, G6PC3, TRIM54, PPP1R3F, TMEM253, IVNS1ABP, SLCO2B1, TMEM208, KLK2, GOLIM4, SCNM1, KIAA1328, FOXM1, BABAM2, RAB38, PDCD6, PARP1, MS4A10, CSNK1G3, NOA1,
TAOK2, PCDHB4, LAMTOR5, OR6C70, LRP3, DNAH7, DCAKD, C1orf94, LHFPL1, BLID, H2AC8, LCN8, ITGB8, HCRTR2, HAP1, OR13A1, NAT16, ZNF592, CDC25A, CAGE1, SMARCD2, AP5B1, SDCBP, FIGNL1, FEM1B,
CRABP2, MDK, ZBTB39, LILRB3, CNMD, HAPLN2, MAFG, LRRC63, MAPK8IP3, IQCN, LCAT, NAXE, GSTO1, OR2H1, SLCO1B1, TMEM59, CHRNA3, CUL5, HPSE, RNF224, PARL, S100PBP, RBM34, SPANXN5, PINLYP,
SCYL2, ANKRD62, TSPAN3, OR5W2, OR51B4, EVI5L, AHSG, CRIP1, JAZF1, COX18, CHRNA1, YPEL4, NES, EBI3, TMEM163, ANP32E, DGCR6, RHOXF2B, NDP, GALNT9, GLIS2, KCNJ5, SCGB3A1, ZNF594, ZNF512B,
MAGEF1, WDR76, SLC6A13, CLEC4E, FAAP100, CHCHD7, RAET1G, ACADL, C16orf96, LTB4R2, KPRP, LRRC75A, OR14A16, TMEM209, NT5DC2, WIF1, MOGS, TMEM9, C4orf51, AKAP11, RIPPLY2, CPT1C, NANOS2, CTPS2, PEBP4,
TAPBPL, ATP23, SLC6A8, ZNF174, SOX9, CPNE4, CSRP1, GRAMD1C, ARK2C, SIGLEC5, ZDHHC18, CACNB3, RBBP9, DVL1, SH3GLB2, MAT2B, C6orf136, TGFB1I1, EFHD2, MXI1, C17orf58, SETX, ZNF530, EPHA5, IL31RA,
IGDCC4, PDE4B, HLA-DPA1, PRTN3, H4C4, TERT, DZANK1, SCN4B, GDAP1L1, PRR5, SERPINA7, DDIT3, ZNF565, CPOX, SPPL2C, ZNF169, COQ7, MRPS18C, NFATC2IP, RSAD1, PPP1R13L, CLK3, TAS2R5, MAP3K7CL, CDK5R1,
TMEM169, POLG, CAPS, NICOL1, ARRDC1, MTCH2, SH3GLB1, OAS3, TNFRSF10B, ACOT2, DLX5, FBXW12, NDUFB2, SAP30, C3, FEZF2, HAL, ZNF560, CERS2, SCN4A, CHSY3, OR2AT4, FANCM, ZNF750, MORN5,
GTSE1, NKX2-1, GUCD1, FOXN4, TTLL12, ZNF548, DLD, HNRNPR, OGA, TMPPE, SCO1, USP53, ATG101, ESPN, H1-2, TTC23, PRR9, FBXL8, TFAP2D, RNASEH2C, SLC23A1, PHTF1, NQO1, PMP2, TMEM18,
NPC2, METTL23, TPPP2, RBL2, RAC3, SPATA31G1, RAD54B, CSTF2, SPX, HTR2B, TOR1AIP2, MMP17, MT1X, NTNG2, PPP1R3D, SLC7A5, CMTM3, SRRM2, XRCC1, FLNA, LETMD1, CCDC92, CSH2, IRF7, SSH3,
HK1, REG3G, ANKRD13A, MTFR1L, MIPEP, KDM5C, CHFR, RAC2, MKRN2OS, FOXRED1, INHBE, KDELR3, NANOS1, CCNI, ZNF223, LIMD2, NOAZFP, SECISBP2L, MPZL2, EDEM3, BCL7A, PCGF5, EIF3L, OSBPL5, TTC24

Gene list: HT144
Melanoma cell line (Cancer Dependency Map)
Link: https://depmap.org/portal/cell_line/ACH-000322
